Organism: Rattus norvegicus
Source: Gene Ontology annotations
Aspect: biological process
Evidence codes: IDA direct assay

Genes annotated directly (1):
- Slc2a3 (solute carrier family 2 member 3): involved in, IDA PMID:8645164

Further genes annotated to more specific terms (43):
- Acacb (acetyl-CoA carboxylase beta)
- Cd2ap (CD2-associated protein)
- Ctns (cystinosin, lysosomal cystine transporter)
- Dhrs7c (dehydrogenase/reductase 7C)
- Drd1 (dopamine receptor D1)
- Enpp1 (ectonucleotide pyrophosphatase/phosphodiesterase 1)
- Fabp1 (fatty acid binding protein 1)
- Hnf1a (HNF1 homeobox A)
- Naglt1 (Na+ dependent glucose transporter 1)
- Pdzk1ip1 (PDZK1 interacting protein 1)
- Rab4b (RAB4B, member RAS oncogene family)
- Selenon (selenoprotein N)
- Septin7 (septin 7)
- Sesn2 (sestrin 2)
- Sgcb (sarcoglycan, beta)
- Slc23a1 (solute carrier family 23 member 1)
- Slc23a2 (solute carrier family 23 member 2)
- Slc26a5 (solute carrier family 26 member 5)
- Slc27a1 (solute carrier family 27 member 1)
- Slc27a4 (solute carrier family 27 member 4)
- Slc2a1 (solute carrier family 2 member 1)
- Slc2a10 (solute carrier family 2 member 10)
- Slc2a12 (solute carrier family 2 member 12)
- Slc2a2 (solute carrier family 2 member 2)
- Slc2a4 (solute carrier family 2 member 4)
- Slc2a5 (solute carrier family 2 member 5)
- Slc2a7 (solute carrier family 2 member 7)
- Slc2a8 (solute carrier family 2 member 8)
- Slc2a9 (solute carrier family 2 member 9)
- Slc45a1 (solute carrier family 45, member 1)
- Slc45a2 (solute carrier family 45, member 2)
- Slc5a1 (solute carrier family 5 member 1)
- Slc5a10 (solute carrier family 5 member 10)
- Slc5a11 (solute carrier family 5 member 11)
- Slc5a2 (solute carrier family 5 member 2)
- Slc5a3 (solute carrier family 5 member 3)
- Slc5a4 (solute carrier family 5 member 4)
- Slc5a4b (solute carrier family 5 (neutral amino acid transporters, system A), member 4b)
- Slc5a9 (solute carrier family 5 member 9)
- Trarg1 (trafficking regulator of GLUT4 (SLC2A4) 1)
- Tsc1 (TSC complex subunit 1)
- Tsc2 (TSC complex subunit 2)
- Zdhhc7 (zDHHC palmitoyltransferase 7)

GO term: monosaccharide transmembrane transport
The process in which a monosaccharide is transported across a lipid bilayer, from one side of a membrane to the other. Monosaccharides are the simplest carbohydrates; they are polyhydric alcohols containing either an aldehyde or a keto group and between three to ten or more carbon atoms. They form the constitutional repeating units of oligo- and polysaccharides.
Identifier: GO:0015749
Parent terms: is a carbohydrate transmembrane transport
Child terms with annotated genes: hexose transmembrane transport (41); pentose transmembrane transport (1); L-ascorbic acid transmembrane transport (3)
